negative regulation of cellular response to transforming growth factor beta stimulus
Mus musculus, Gene Ontology annotations

Any process that stops, prevents or reduces the frequency, rate or extent of cellular response to transforming growth factor beta stimulus.

Identifier: GO:1903845
Synonyms: down regulation of cellular response to TGF-beta stimulus; down regulation of cellular response to TGFbeta stimulus; down regulation of cellular response to transforming growth factor beta stimulus; down-regulation of cellular response to TGF-beta stimulus; down-regulation of cellular response to TGFbeta stimulus; down-regulation of cellular response to transforming growth factor beta stimulus
Parent terms: is a negative regulation of cellular response to growth factor stimulus; is a regulation of cellular response to transforming growth factor beta stimulus
Regulates: negatively regulates cellular response to transforming growth factor beta stimulus
Aspect: biological process
Evidence codes: IEA electronic annotation; ISO sequence orthology; ISS sequence or structural similarity

Genes annotated directly (4):
- Cflar (CASP8 and FADD-like apoptosis regulator): involved in, ISO; IEA
- Dlx1 (distal-less homeobox 1): involved in, ISS; IEA; ISO
- Il4 (interleukin 4): involved in, ISO
- Pparg (peroxisome proliferator activated receptor gamma): involved in, ISO
